Gene list: NFATC3 human tf ARCHS4 coexpression
Species: Homo sapiens
Database: Enrichr library ARCHS4 TFs Coexp
Set type: genes whose expression correlates most with the named gene across public RNA-seq samples
Resource: http://amp.pharm.mssm.edu/archs4

Genes (299):
ABCB1, ABHD17AP1, AC004381.8, AC005779.2, AC025263.3, AC027682.1, AC093724.2, AC131097.4, ADCY7, ADGRE5, AF011889.5, AKAP13, AKNA, AL365273.1, ALX3, ANKRD44, ANTXRLP1, AOAH, APBB1IP, ARAP2, ARHGAP25, ARHGAP30, ARHGAP4, ARHGAP45, ARHGAP9,
ARHGEF1, ARHGEF3, ARHGEF6, ASXL2, ATM, ATP11B, ATP2A3, ATXN7, BMS1P2, BMS1P3, BMS1P4, BMS1P7, BTN3A1, BTN3A3, C3orf85, C5orf67, CARD11, CARD8, CASP8, CCDC69, CCDC88C, CCND3, CD226, CD247, CD28,
CD3E, CD5, CD53, CD6, CD7, CD99P1, CDC42SE1, CDK3, CDRT15, CEACAM20, CHD2, CLEC2D, CNOT1, CORO1A, CSK, CSPG4P11, CSPG4P13, CTB-133G6.1, CTD-2104P17.1, CTD-2207O23.3, CTD-2547E10.6, CX3CR1, CXCR3, CYLD, CYTH1,
CYTIP, DEF6, DEFB109A, DENND1C, DIAPH1, DOCK10, DOCK11, DOCK2, DOCK8, E2F4, ELK4, EMB, ENPP7P4, EP300, ERAP1, ERN1, ETS1, FAM53B, FAM78A, FAM91A1, FAM91A3P, FGD3, FLI1, FMNL1, FMNL3,
FOXN3, FYB1, GIMAP4, GIMAP5, GIMAP8, GLUD1P6, GOLGA8M, GPR174, GPSM3, GRK2, GRK6, GS1-600G8.4, GVINP1, HAPSTR1, HCG27, HCLS1, HELZ, HLA-E, HMGXB4, IKZF3, IL10RA, IL16, IL17RA, IL18R1, IL2RB,
IL7R, INPP4A, INPP5D, ITGA4, ITGAL, ITK, ITSN2, JAK1, KAT6A, KDM2A, KIAA0040, KIZ, KLF13, KMT2D, LAT, LCK, LCP1, LCP2, LEF1, LGALS8, LIMD1, LMOD1, LNPEP, LRRC37A15P, MALL,
MAP3K1, MARF1, MBNL1, MCTP2, MGAM2, MICB, MLLT6, MSN, MYO1G, NAA60, NBEAL2, NBPF1, NBPF5P, NCKAP1L, NEURL4, NFATC2, NKG7, NLRC3, NLRC5, NOP53, NUP210, OGT, OR2A1, OR2C3, P2RY8,
PARGP1, PARP8, PARVG, PCBP2, PDPK1, PDPK2P, PDPR, PDXDC1, PDZK1P1, PFN1P6, PIK3CD, PLCB2, PLEKHA2, PPP2R2D, PRF1, PRKCB, PRKCH, PSD4, PTBP3, PTCHD3P1, PTPN22, PTPRC, PTPRJ, PYHIN1, RAC2,
RANBP3, RASAL3, RASGRP1, RASGRP2, RASSF5, RBL2, RCSD1, RESF1, RHOF, RHOH, RIN3, RIPOR2, RNASE4, RNF166, RP11-106M3.2, RP11-1221G12.2, RP11-1223D19.2, RP11-123K3.4, RP11-141C7.2, RP11-141C7.5, RP11-23J9.7, RP11-303G3.6, RP11-343C2.7, RP11-343C2.9, RP11-382B18.5,
RP11-403I13.4, RP11-403I13.9, RP11-403P17.5, RP11-419C5.2, RP11-488L18.4, RP11-495P10.10, RP11-505K9.4, RP11-50E11.2, RP11-64D22.5, RP11-686D22.10, RP11-77K12.5, RP11-84A14.6, RP11-903H12.5, RP5-937E21.8, RPL14, RPL23AP1, RUNX3, SAMHD1, SASH3, SEC16B, SEMA4D, SEPTIN1, SETD1B, SETX, SH2D2A,
SH3BP1, SIDT1, SLC12A6, SLC7A6, SLFN5, SMG1, SMIM2, SNRK, SNX18P26, SNX20, SOS1, SP100, SPN, SPTLC1P1, SSH2, STARD5, STING1, STK17B, STK4, SULT1A1, SULT1A3, SULT1A4, SUN2, SYNE3, SYTL3,
TBC1D10C, TC2N, TCF7, THEMIS2, TMC6, TMC8, TRAF3IP3, TRANK1, TRAPPC10, TRBC2, TRBV25-1, TXNIP, UTRN, WAS, WDTC1, WFIKKN2, WIPF1, XX-FW81066F1.2, YTHDF3, ZAP70, ZBTB45P1, ZNF518A, ZNF831, ZZEF1
